Transcription factor: ARID3C (AT-rich interaction domain 3C)
Species: Homo sapiens
Database: ChEA3 tissue library, circulatory
Content: genes co-expressed with the factor in samples of this tissue

Co-expressed genes (300):
PMM1, MANBAL, RAB34, MLF2, NENF, FNDC10, TLCD1, COPS7A, TMEM198, INHBC, CTD-2616J11.11, POLR3H, VAX2, DRAP1, PPDPF, SRM, SACK1H, GPR156, CCDC74B, LRRC42, TMEM191A, SHBG, VPS25, C1orf53, MORN4,
EMP3, SLC35H1, PRPS1, TATDN2, ACOT7, SYDE1, SLC25A1, ERI3, C22orf42, PIK3R2, LRRC23, ASB13, CCDC184, TGFBR3L, ALG3, MAGEE1, APOM, CAPNS1, MECR, COPRS, ZNF239, RP11-763B22.3, EPS8L2, TBC1D2, SLC52A2,
HMBS, PYCR3, AGPAT2, ATIC, FAM86EP, UPK2, SLC7A5, HSPBP1, NME2, GPR39, SLC61A1, NTMT1, CLCF1, ELK1, SDC4, PIGT, PPME1, SURF1, PRDX5, PSMD8, CAMK2N2, RPS6KA4, ABHD14B, AK8, TMEM200B,
SH2D5, CYBA, PTPA, FTCDNL1, C8orf33, GGT7, FAAP20, MDH2, TPD52L2, FAM86C1P, PORCN, POLD2, NRSN2, HCN2, UPK1A, PLEKHN1, ATF5, NCDN, GPAA1, SNTA1, FAM174C, ENTPD6, EOLA2, RNF187, CAPZB,
METRN, B3GAT3, PPIF, AC234582.1, ABHD12, TOR3A, FGFBP1, PIP4K2C, GSS, CCL27, S100A11, ZSCAN12P1, IRX5, INAFM1, AKT1S1, RP11-403I13.10, MRPL12, HSD17B10, C1orf122, SPEF1, TMEM191B, ATG13, DCAF4, PITX3, CHLSN,
PEMT, APLP1, SLC2A4RG, ALKBH2, MAP2K3, SCAMP3, LRRC73, CCDC74A, ATG101, SWI5, METTL1, SLC26A10P, TBC1D10A, EMD, HDAC3, ATP6V0D1, PERM1, ECI1, ITM2C, NT5C, RP11-173M1.5, RRP9, AIFM2, NAB2, SNX21,
LDOC1, YBEY, PCBP4, CNPPD1, NCKIPSD, PLEK2, ITPA, ARHGEF5, DLL3, SIGMAR1, NSUN5, PLP2, YARS1, SLC39A3, ENTR1, NFS1, GMPPA, SH3BP1, TMEM222, GCAT, ITPKA, SPDYE17, SSH3, WDR45, ANKRD13C-DT,
ADRA2C, FBXO41, JOSD2, KCNIP3, DNPEP, DOHH, ASIC1, PUSL1, DYNLRB1, CDK5R2, RHOD, B4GALT2, RP11-109N23.6, LMF2, PMVK, UCK1, TADA3, SF3B4, AURKAIP1, C1QTNF12, MRM2, DPM2, TFE3, ATP6V1E1, AIFM1,
PTGES2, MFSD12, ASIP, PAM16, EIF6, MIF, PRKCD, FKBP8, MYG1, AAR2, TRIM11, PRMT5, C1QTNF9B, STMN3, UBE2Z, SNX8, FBXL16, ADAMTSL5, ASPHD1, TSEN34, F8A1, TAFA3, TRMT61A, HM13, PRR13,
TNFRSF12A, ACOT1, MAPKAPK3, FTSJ1, LRFN4, MRPL4, APEH, GLIS2, FOXD4, PPFIA3, PRAF2, TMUB1, CHID1, LRRC8E, ASL, RP13-685P2.7, S100A5, SYNGR3, CCDC9, ATP5F1D, KRT32, PDF, PIANP, RGS20, FAM43B,
FERMT1, STAC3, RTL8A, ELOF1, CCDC192, CPNE7, ZNF593, GPC1, CHMP1A, COX8A, SRXN1, SORBS3, RSPH1, RPL8, PDXP, GDI1, PEX19, ARHGEF35, CCDC124, PFN1, ATP6V1B1, ST3GAL4, SDHAF1, COTL1, LCMT1,
RP11-81A22.5, KCNK4, STYXL1, TTC7A, BBLN, FLYWCH2, HRAS, POMGNT1, ALG1, ADISSP, DGCR6L, TMEM147, R3HDM4, TTC23L, EIF3I, HABP4, POLR1E, C11orf24, AKR1B1, PEX7, TSR2, SMYD5, GPRC5C, SLC35B2, TESK1
